Zfp592 (zinc finger protein 592)
Mus musculus, DoRothEA

Confidence scale: A (highest, curated) to E (lowest, predicted from motifs or co-expression)

Confidence C, positive mode of regulation (14):
Strip1, Lrrc41, Prpf8, Ftsj3, Prex1, Sart3, Bcl9l, Fbxl18, Pcif1, Ahdc1, Phf8, Vps26c, Wipf2, Zfp646
